# ETS1_ENCODE

Organism: Homo sapiens
Source: Enrichr library ENCODE and ChEA Consensus TFs from ChIP-X
Set type: target genes near binding peaks of a transcription factor in ChIP experiments

Genes (156):
TBP, SEC11C, PEX1, NKIRAS1, IER3, RPS11, STRIP1, THAP6, SEC14L1, CENPP, TBC1D15, HIGD2A, ADNP, KIF3B, ADO, AFF4, CXXC1, TMEM79, RPS3A, ZNF219, CCNT1, PKM, RPL15, SMG5, ISG20,
SNORD42B, GUCD1, VAPA, LPXN, ATP6V0D1, USF1, NOL8, JUNB, HNRNPH3, TBC1D31, U2SURP, CKS2, RPS4X, NFKBIL1, XPO6, STAT3, MUS81, MEA1, RNU12, KMT2E, GUSB, PEAK1, MYNN, IFRD2, ERLIN2,
KBTBD7, ZFP91, ST3GAL2, CPAP, CSDE1, PIKFYVE, RPL35, MEPCE, SRSF7, ARID5A, GTPBP2, PTOV1, POLDIP3, OXSR1, CTNS, WDR27, HEXIM2, KLHDC3, FBXW11, ASXL1, NOP53, KAT6A, UBXN4, RPL23A, NAT10,
MIR22HG, PSMB1, OTUD7B, ZNF655, SNX5, FTL, WDR81, CWC25, ACTR2, DNAJA3, RNU11, ATP6V1G2, AMDHD2, MON1A, TACO1, PPAN, SNORD35B, MYL12A, MIR762, MGME1, TBL3, HEXA, XRN2, RCHY1, BCL7C,
TOR1AIP2, CCND3, UBB, ORMDL3, TOR1AIP1, PGM2L1, ZSWIM8, PRKAB1, ZFC3H1, SP4, NOP16, CALM2, SHPK, ZNF605, ZNF740, TTC17, CDK11B, SCAMP4, VPS45, CHFR, SRRT, MRPS23, HSP90AB1, H1-2, ARIH1,
ABI1, CRK, DR1, SH3GL1, DGUOK, SMG7, LAMP1, ADAT3, RBM48, ZCWPW1, GGNBP2, TTI2, FNTA, NCAPG2, RPL41, KLHL24, NFE2L2, NFATC3, ISCA1, FBXO31, HMG20A, CLTC, ZBTB7A, WDR37, THAP2,
UBC, TFAP4, ILF3, SMIM13, DUS3L, NDUFAF7
